Gene set: 12446012-Table4
Species: Homo sapiens
Database: Enrichr library GeneSigDB
Study: PMID:12446012
Set type: gene signatures transcribed from tables of published papers
Resource: https://pubmed.ncbi.nlm.nih.gov/22110038/

Genes (10):
- APOC1 (apolipoprotein C1)
- BLNK (B cell linker)
- IGF1 (insulin like growth factor 1)
- JCHAIN (joining chain of multimeric IgA and IgM)
- LPL (lipoprotein lipase)
- MAG (myelin associated glycoprotein)
- MBP (myelin basic protein)
- MOBP (myelin associated oligodendrocyte basic protein)
- MOG (myelin oligodendrocyte glycoprotein)
- PLP1 (proteolipid protein 1)
